GO term: oxidoreductase activity, acting on peroxide as acceptor
Species: Canis lupus familiaris
Database: Gene Ontology annotations
Description: Catalysis of an oxidation-reduction (redox) reaction in which the peroxide group acts as a hydrogen or electron acceptor.
Identifier: GO:0016684
Parent terms: is a oxidoreductase activity
Child terms with annotated genes: peroxidase activity (51)
Aspect: molecular function
Evidence codes: IBA biological aspect of ancestor; IEA electronic annotation

Genes annotated directly (2):
- SESN3 (sestrin 3): enables, IBA; IEA
- SESN2 (sestrin 2): enables, IBA; IEA

Genes annotated directly: enables, IEA (4):
PXDN, PARK7, SESN1, CAT

Further genes annotated to more specific terms (48):
A0A8I3NJR8, A0A8I3PI24, PXDNL, PRDX6, PTGS2, CP, GSTK1, GPX6, A0A8I3PNA7, PRDX1, GPX8, GPX7, GPX4, TXNRD1, PRDX4, GPX3, A0A8I3MQV8, LPO, LOC609402, PRDX3, A0A8I3NXE5, MB, TPO, HBB, HBM,
GPX1, HBA, ALOX5AP, MPO, LOC485255, PRDX5, GPX2, HBQ1, A0A8I3S5X5, LTC4S, A0A8I3NHE7, PRDX2, MGST3, LOC100855634, EPX, MGST1, A0A8I3NP28, MGST2, PTGS1, PTGES, GPX5, A0A8I3N0Y4, DUOX2
